# 786O KIDNEY TenPx10

Organism: Homo sapiens
Source: Enrichr library CCLE Proteomics 2020
Set type: proteins with high abundance in a cell line or tissue by mass spectrometry
Resource: https://portals.broadinstitute.org/ccle

Genes (366):
MAPK8 MAP3K7 CAPZB SEPTIN8 RLIG1 DPH5 CMIP VCL CARD10 PFDN1 TRIM5 SEPTIN9 CAP1 SRD5A1 MYZAP SDK2 JPT2 WDR1 PEF1 POTEF SRGAP2 HMMR PHACTR4 IFT25 DCTN3
PSAPL1 KCNMA1 CD22 PRKCB OSTF1 MYH9 MSN APBB1IP ZFP36L1 LRSAM1 LRRFIP1 TUBA4A DNM2 IRX3 CCT2 VPS13B PPP1R3A SZRD1 ACTA2 LPP STAT6 KYAT1 AGFG1 PFKP TUBB
CNN2 CNN3 DAB2 RAB11FIP5 NOB1 TNIK MRPL51 MAPRE1 CDH6 LARP6 TBC1D13 BAG3 ELP5 NPHP4 FANCA ALMS1 ELANE TRAF2 L3HYPDH RABL6 NUB1 BCAT1 EIF4G2 CLIP1 NCAPG
NEXN STAG3 PALLD ECPAS SLAIN2 ACTR10 HSPA12A DCTN1 TFG ZC2HC1A TBC1D2 PRKCA EHD4 PGAM1 UCHL1 TUBA1B ARFGAP3 TLN2 PDZK1IP1 ARPC1B PAWR CALD1 SEPTIN7 MST1R DVL1
ETS2 FGF2 NUDC ORC3 TRIP10 PSMG1 BIRC2 SH3GL1 HAUS8 CSRP2 PRPH NCS1 STK11 CCDC57 MYL3 GYPC LGALS1 TRIP6 NSUN7 PREX2 PDLIM5 PIK3CB PAAF1 FAM114A1 TNFRSF6B
ERRFI1 LIMS1 NALCN TYK2 CDK6 SNX7 ASAP1 CAPZA2 ZHX2 LUZP1 ATP6V0A4 LRRC40 IRAK1 CTTNBP2NL TNPO2 YWHAZ ANKRD24 EIF5A2 CD70 SND1 FPR2 AGTPBP1 CALU TNS1 TTC21B
CLIC4 B3GALT5 UBAP1 NCAPD2 TTC9C METTL1 CORO1C ZBED1 RPL37 CNRIP1 HBEGF IFNAR1 CUL2 TUBB1 TANGO2 AMPH TRIP13 RSU1 AMER1 HAUS2 CIP2A CCDC150 KIF1B NDN LPIN1
PPP1R12A ARPC5 PLEKHA2 NDRG1 MAP2K4 JPT1 CST1 NNMT UGT1A6 EFHC1 SMC4 ARPC2 NEFL IKBKE CDH4 RRAD APOL1 CAMK4 PPP3R1 ANPEP SRPK2 TGFB1 GLS FOCAD ZNF622
LIMK1 CDH2 TUBB3 ERC1 TP53BP2 NUDCD1 GGT1 MTRR SEC24A MPP1 P3H2 DAPK1 BMAL2 SYNJ2 DHX57 PARVA MLKL TPM4 DAPK3 SERF2 RILPL1 PGM3 GBP3 SYNM TDRD7
EHD2 PDLIM7 FLNC SH3GLB1 RPS21 ERAP2 TUBB4B MYL12A TUBA1C SMC2 TSC22D2 EFHD2 CAPN8 PPP2R3B IMPA1 SBDS USP27X NAIP R3HDM4 HSPB1 TSC22D3 TPMT RHEB MYO1E CDC45
PLS3 TARS1 LAPTM4A UGT8 COMMD3-BMI1 MYL9 ZAP70 TTC27 SEPTIN2 GSDME CNDP2 FIGN ARPC3 TMEM263 EIF4G1 MYO9B DDX3Y HAUS7 BIN1 ZYX MYH3 PWWP2B PIK3R1 GCNT1 EPHB1
CAND2 ACTB COL7A1 AJUBA SRGAP3 GPR158 ZNF480 CD40 ACTR3 PRKCG BICD2 STAT1 ATG16L1 PARVB RUBCNL MYL6 XIAP ARHGEF40 KLHL27 YTHDF3 FHL2 FLNA PKHD1L1 KCNN3 STARD3NL
MAP1A TPM1 ANKRD13A PHLDB1 FMNL3 ZNF268 CRYZ MAP4 ATMIN SEC24D MYH11 WDFY2 CASP3 PEA15 CAPZA1 GPC6 RABEPK WIPF2 KIF21A TPM3 EPB41L2 EEF2 RIPK2 TTC8 PTPN21
AHDC1 SYNPO YWHAG TLN1 PAFAH1B2 AMPD2 PDZK1 DCTN4 TGFB1I1 NFKB2 MAP3K2 YWHAH ZC3HAV1 IMPDH1 TM6SF1 ARPC4 EPDR1 RPL36 PACSIN2 AKIP1 AKR1B1 CPNE1 TRIOBP CCT7 UBA6
VIM ERN2 CSRP1 ENAH FLII ILK UBXN6 ACTR1A NR3C1 CRYZL1 PLOD2 HAUS6 LTV1 TMEM219 MTMR7 EEF1AKMT1
